Dopamine metabolism
Homo sapiens, Harmonizome dataset WikiPathways Pathways 2024

Link: https://www.wikipathways.org/pathways/WP2436.html
Set type: pathway
Association: protein-pathway associations from curated pathways
Measurement: association by literature curation

Genes (13):
PPP2CB, PPP2CA, PRKACA, PRKACG, COMT, PRKACB, MAOB, MAOA, TH, SOD1, NQO1, DDC, TYR
